Organism: Candida albicans SC5314
Source: Gene Ontology annotations
Aspect: biological process
Evidence codes: IBA biological aspect of ancestor; IEA electronic annotation; IMP mutant phenotype

Genes annotated directly (2):
- GPD1 (glycerol-3-phosphate dehydrogenase (NAD(+))): acts upstream of or within, IEA
- RHR2 (glycerol-1-phosphatase): acts upstream of or within, IMP PMID:23572557 | involved in, IBA

GO term: glycerol biosynthetic process
The chemical reactions and pathways resulting in the formation of glycerol, 1,2,3-propanetriol, a sweet, hygroscopic, viscous liquid, widely distributed in nature as a constituent of many lipids.
Identifier: GO:0006114
Synonyms: glycerol anabolism; glycerol biosynthesis; glycerol formation; glycerol synthesis
Parent terms: is a glycerol metabolic process; is a alditol biosynthetic process
